Phenotype: abnormal lymph node cortex morphology
Species: Mus musculus
Database: Mouse Genome Informatics, Mammalian Phenotype annotations of single-gene genotypes
Description: any structural anomaly in the outer area of the lymph node that has B and T cell domains
Identifier: MP:0002343
Parent terms: is a abnormal lymph node morphology
Child terms with annotated genes: abnormal lymph node B cell domain morphology (43); abnormal lymph node T cell domain morphology (6)

Genes whose perturbation gives this phenotype (7):
- Ccr7 (C-C motif chemokine receptor 7): Ccr7<tm1Rfor>/Ccr7<tm1Rfor> PMID:10520991
- Cebpb (CCAAT/enhancer binding protein beta): Cebpb<tm1Vpo>/Cebpb<tm1Vpo> PMID:7744000
- Ctsl (cathepsin L): Ctsl<nkt>/Ctsl<nkt> PMID:15905545
- Ikzf1 (IKAROS family zinc finger 1): Ikzf1<tm1Kge>/Ikzf1<+> PMID:7585946
- Nfkb2 (nuclear factor of kappa light polypeptide gene enhancer in B cells 2, p49/p100): Nfkb2<tm1Brv>/Nfkb2<tm1Brv> PMID:9314550
- Rassf5 (Ras association (RalGDS/AF-6) domain family member 5): Rassf5<tm1Kina>/Rassf5<tm1Kina> PMID:15361866
- Zc3h12c (zinc finger CCCH type containing 12C): Zc3h12c<tm2d(EUCOMM)Hmgu>/Zc3h12c<tm2d(EUCOMM)Hmgu> PMID:31126966

Further genes annotated to more specific terms (42):
- Bcl3 (B cell leukemia/lymphoma 3)
- Bcl6 (B cell leukemia/lymphoma 6)
- Bhlhe40 (basic helix-loop-helix family, member e40)
- Btk (Bruton agammaglobulinemia tyrosine kinase)
- Ccl21a (C-C motif chemokine ligand 21 (serine))
- Cd37 (CD37 antigen)
- Cd4 (CD4 antigen)
- Cd40 (CD40 antigen)
- Cd40lg (CD40 ligand)
- Cdkn2b (cyclin dependent kinase inhibitor 2B)
- Chst4 (carbohydrate sulfotransferase 4)
- Cxcl13 (C-X-C motif chemokine ligand 13)
- Cxcr4 (C-X-C motif chemokine receptor 4)
- Foxn1 (forkhead box N1)
- Foxp3 (forkhead box P3)
- Fut7 (fucosyltransferase 7)
- Hr (Hr, lysine demethylase and nuclear receptor corepressor)
- Igh (immunoglobulin heavy chain complex)
- Irf4 (interferon regulatory factor 4)
- Klhl6 (kelch-like 6)
- Lat (linker for activation of T cells)
- Lgals9 (lectin, galactose binding, soluble 9)
- Lta (lymphotoxin A)
- Nfatc2 (nuclear factor of activated T cells, cytoplasmic, calcineurin dependent 2)
- Nod2 (nucleotide-binding oligomerization domain containing 2)
- Pbx1 (pre B cell leukemia homeobox 1)
- Pi16 (peptidase inhibitor 16)
- Pou2af1 (POU domain, class 2, associating factor 1)
- Prkcd (protein kinase C, delta)
- Prkdc (protein kinase, DNA activated, catalytic polypeptide)
- Pten (phosphatase and tensin homolog)
- Rc3h1 (RING CCCH (C3H) domains 1)
- Rras2 (RAS oncogene related 2)
- Slc35c1 (solute carrier family 35, member C1)
- Socs1 (suppressor of cytokine signaling 1)
- Tnf (tumor necrosis factor)
- Tnfrsf13b (tumor necrosis factor receptor superfamily, member 13b)
- Tnfrsf1a (tumor necrosis factor receptor superfamily, member 1a)
- Tnfsf13b (tumor necrosis factor (ligand) superfamily, member 13b)
- Traf2 (TNF receptor-associated factor 2)
- Unc13d (unc-13 homolog D)
- Wipf1 (WAS/WASL interacting protein family, member 1)
